PD084483
Homo sapiens, Probes & Drugs

Targets (4):
- KDR (kinase insert domain receptor): biochemical pActivity 5.31
- AURKB (aurora kinase B): biochemical pActivity 7.48
- PLK4 (polo like kinase 4): biochemical pActivity 8.59
- FLT3 (fms related receptor tyrosine kinase 3): biochemical pActivity 7.5
